# heterocyclic compound binding

Organism: Arabidopsis thaliana
Source: Gene Ontology annotations
Aspect: molecular function
Further genes annotated only to more specific terms: 2840
Evidence codes: IEA electronic annotation

Binding to heterocyclic compound.

Genes annotated directly (1):
- ZWI (kinesin-like calmodulin-binding protein (ZWICHEL)): enables, IEA

Identifier: GO:1901363
Parent terms: is a small molecule binding
Child terms with annotated genes: nucleotide binding (2714); nucleoside binding (6); nucleobase binding (1); folic acid binding (2); biotin binding (2); thiamine binding (2); thiamine pyrophosphate binding (9); L-ascorbic acid binding (20); vitamin B6 binding (89); acyl-CoA binding (6)
